Cell type: CAP1 general capillary gCap, lung
Species: Homo sapiens
Database: Human Reference Atlas ASCT+B tables
Located in: pulmonary capillary
Organ: lung
References: Heitzman, E. Robert, Bedros Markarian, Ira Berger, and Edwin Dailey. “The Secondary Pulmonary Lobule: A Practical Concept for Interpretation of Chest Radiographs.” Radiology 93, no. 3 (September 1, 1969): 507–12. https://doi.org/10.1148/93.3.507.; https://doi.org/10.1148/93.3.507; Lynne Reid. “The Secondary Lobule in the Adult Human Lung, with Special Reference to Its Appearance in Bronchograms.” Thorax 13, no. 2 (June 1, 1958): 110. https://doi.org/10.1136/thx.13.2.110.; https://doi.org/10.1136/thx.13.2.110

Gene markers (9):
- APLNR (apelin receptor)
- CLDN5 (claudin 5)
- CLEC14A (C-type lectin domain containing 14A)
- DTL (denticleless E3 ubiquitin protein ligase adapter)
- ECSCR (endothelial cell surface expressed chemotaxis and apoptosis regulator)
- GPIHBP1 (glycosylphosphatidylinositol anchored high density lipoprotein binding protein 1)
- IL7R (interleukin 7 receptor)
- NOTCH4 (notch receptor 4)
- PLVAP (plasmalemma vesicle associated protein)

Protein markers (3):
IL7R, PECAM1, APLNR
